Organism: Homo sapiens
Source: Harmonizome dataset GO Cellular Component Annotations 2023
Set type: cellular component
Association: gene-cellular component associations from curated gene annotations
Measurement: association by literature curation

Genes (58):
AAR2, BUD13, CD2BP2, DDX23, DDX39B, DDX46, HNRNPC, HTATSF1, LSM2, LSM3, LSM4, LSM5, LSM6, LSM7, LSM8, LUC7L, LUC7L2, LUC7L3, PHF5A, PPIH, PRPF18, PRPF31, PRPF39, PRPF4, PRPF40A,
PRPF40B, PRPF6, PRPF8, RBMX2, SF3A1, SF3A2, SF3A3, SF3B1, SF3B2, SF3B3, SF3B4, SF3B5, SF3B6, SNIP1, SNRNP200, SNRNP40, SNRNP70, SNRPA, SNRPA1, SNRPB, SNRPB2, SNRPD1, SNRPD2, SNRPD3, SNRPE,
SNRPF, SNRPG, SNRPGP15, SNRPN, SNU13, TSSC4, TXNL4A, TXNL4B

Gene list: spliceosomal snRNP complex
A ribonucleoprotein complex involved in formation of the spliceosome and composed of one or more snRNA and multiple protein components. (Gene Ontology, GO_0097525)
Link: http://amigo.geneontology.org/amigo/term/GO:0097525
